homocysteine desulfhydrase activity
Mus musculus, Gene Ontology annotations

Catalysis of the reaction: L-homocysteine + H2O = 2-oxobutanoate + hydrogen sulfide + NH4+ + H+.

Identifier: GO:0047982
Parent terms: is a carbon-sulfur lyase activity
Aspect: molecular function
Evidence codes: IEA electronic annotation

Genes annotated directly (1):
- Cth (cystathionine gamma lyase): enables, IEA
